COP1
Saccharomyces cerevisiae, YeastEnrichr library PPI Hubs BioGRID 2018

Set type: interaction partners of the named gene

Genes (91):
- GLO3 (ADP-ribosylation factor GTPase-activating protein)
- PGK1 (phosphoglycerate kinase)
- RET3 (coatomer subunit zeta)
- COP1 (coatomer subunit alpha)
- FMP40 (Fmp40p)
- RVB2 (RuvB family ATP-dependent DNA helicase reptin)
- RRT6 (Rrt6p)
- SEC26 (coatomer subunit beta)
- CSE4 (centromeric DNA-binding histone H3-like protein CSE4)
- DED1 (DEAD-box ATP-dependent RNA helicase DED1)
- BET1 (Bet1p)
- TAF5 (chromatin modification protein)
- FAR1 (cyclin-dependent protein serine/threonine kinase inhibiting protein FAR1)
- PCL8 (Pcl8p)
- SSB2 (Hsp70 family ATPase SSB2)
- VPS27 (ESCRT-0 subunit protein VPS27)
- LSM4 (U6 snRNA complex subunit LSM4)
- ATP3 (F1F0 ATP synthase subunit gamma)
- MRPL10 (mitochondrial 54S ribosomal protein uL15m MRPL10)
- UBC
- SPT21 (Spt21p)
- SSF1 (rRNA-binding ribosome biosynthesis protein)
- SPT10 (Spt10p)
- LAM5 (Lam5p)
- SLA1 (cytoskeletal protein-binding protein SLA1)
- RPC82 (DNA-directed RNA polymerase III subunit C82)
- UBI4 (ubiquitin)
- DHH1 (DExD/H-box ATP-dependent RNA helicase DHH1)
- RLP7 (Rlp7p)
- SEC27 (coatomer subunit beta')
- VAM6 (Vam6p)
- ERV25 (Erv25p)
- ARF1 (Arf family GTPase ARF1)
- SWE1 (tyrosine protein kinase SWE1)
- PTC3 (type 2C protein phosphatase PTC3)
- RRP15 (rRNA-processing protein RRP15)
- WBP1 (dolichyl-diphosphooligosaccharide-protein glycotransferase)
- PHO86 (Pho86p)
- HOG1 (mitogen-activated protein kinase HOG1)
- YKU80 (ATP-dependent DNA helicase YKU80)
- BCY1 (cAMP-dependent protein kinase regulatory subunit BCY1)
- MLP2 (Mlp2p)
- ISW1 (chromatin-remodeling ATPase ISW1)
- DSL1 (Dsl1p)
- SRP54 (RNA-binding signal recognition particle subunit SRP54)
- VID30 (glucose-induced degradation complex subunit VID30)
- ERV41 (Erv41p)
- PHO85 (cyclin-dependent serine/threonine-protein kinase PHO85)
- YTA7 (chromatin segregase YTA7)
- GID7 (glucose-induced degradation complex subunit GID7)
- PRB1 (proteinase B)
- MMS22 (Mms22p)
- SLN1 (histidine kinase)
- YGL081W (uncharacterized protein)
- HSP104 (chaperone ATPase HSP104)
- COQ8 (protein kinase COQ8)
- PHO81 (Pho81p)
- CDC39 (CCR4-NOT core subunit CDC39)
- MST27 (DUP240 family protein MST27)
- SNF1 (AMP-activated serine/threonine-protein kinase catalytic subunit SNF1)
- RER1 (protein retrieval receptor)
- SBP1 (Sbp1p)
- TIF4631 (translation initiation factor eIF4G)
- EMP47 (Emp47p)
- NAB2 (mRNA-binding protein NAB2)
- ESP1 (separase)
- SSB1 (Hsp70 family ATPase SSB1)
- LYS12 (homoisocitrate dehydrogenase)
- ADR1 (DNA-binding transcription factor ADR1)
- SEC21 (coatomer subunit gamma)
- LSP1 (lipid-binding protein LSP1)
- VPS74 (Vps74p)
- ESA1 (NuA4 histone acetyltransferase complex catalytic subunit ESA1)
- RET2 (coatomer subunit delta)
- TOM1 (E3 ubiquitin-protein ligase TOM1)
- GCN5 (histone acetyltransferase GCN5)
- SLD2 (Sld2p)
- RSP5 (NEDD4 family E3 ubiquitin-protein ligase)
- RPN10 (proteasome regulatory particle base subunit RPN10)
- RVB1 (RuvB family ATP-dependent DNA helicase pontin)
- LAS1 (rRNA-processing protein LAS1)
- SUP35 (translation termination factor GTPase eRF3)
- DUF1 (Duf1p)
- PMP1 (proteolipid ATPase)
- SEC28 (coatomer subunit epsilon)
- RPN11 (proteasome regulatory particle lid subunit RPN11)
- PRP11 (spliceosome assembly protein PRP11)
- SEC22 (SNAP receptor SEC22)
- PSG1 (Psg1p)
- TRP3 (bifunctional anthranilate synthase/indole-3-glycerol-phosphate synthase)
- RPN1 (proteasome regulatory particle base subunit RPN1)
